hyperosmotic salinity response
Arabidopsis thaliana, Gene Ontology annotations

Any process that results in a change in state or activity of a cell or an organism (in terms of movement, secretion, enzyme production, gene expression, etc.) as a result of detection of, or exposure to, an increase in the concentration of salt (particularly but not exclusively sodium and chloride ions) in the environment.

Identifier: GO:0042538
Synonyms: response to hyperosmotic salt stress
Parent terms: is a hyperosmotic response; is a response to salt stress
Child terms with annotated genes: cellular hyperosmotic salinity response (2)
Aspect: biological process
Evidence codes: IBA biological aspect of ancestor; IDA direct assay; IEA electronic annotation; IEP expression pattern; IMP mutant phenotype; TAS traceable author statement

Genes annotated directly (50):
- ASN2 (asparagine synthetase 2): acts upstream of or within, IMP PMID:21478030
- AT2G41130 (basic helix-loop-helix (bHLH) DNA-binding superfamily protein): acts upstream of or within, IMP PMID:25978450 | involved in, IBA
- AT2G42080 (Chaperone DnaJ-domain superfamily protein): acts upstream of or within, IMP PMID:23494613
- ATHAL3B (Flavoprotein): acts upstream of or within, IEP PMID:10652125 | involved in, IEA
- BZIP17 (Basic-leucine zipper (bZIP) transcription factor family protein): acts upstream of or within, IMP PMID:17662035
- BZIP24 (basic leucine zipper 24): acts upstream of or within, IMP PMID:19248824
- CBL10 (calcineurin B-like protein 10): acts upstream of or within, IMP PMID:17825054 | involved in, IBA
- CESA1 (cellulose synthase 1): acts upstream of or within, IMP PMID:18408158
- CEST (death domain associated protein): acts upstream of or within, IMP PMID:20876334 | involved in, IBA
- CIPK16 (CBL-interacting protein kinase 16): acts upstream of or within, IMP PMID:22897323
- CORI3 (Tyrosine transaminase family protein): acts upstream of or within, TAS PMID:12525491
- CP1: acts upstream of or within, IEP PMID:9678579
- DELTA-OAT (ornithine-delta-aminotransferase): acts upstream of or within, IDA PMID:9576796
- EBS5 (HCP-like superfamily protein): acts upstream of or within, IMP PMID:21187857
- EHD1 (EPS15 homology domain 1): acts upstream of or within, IMP PMID:23342166
- EMF1 (embryonic flower 1 (EMF1)): acts upstream of or within, IMP PMID:23632855
- GH9A1 (glycosyl hydrolase 9A1): acts upstream of or within, IMP PMID:18408158
- GMII (golgi alpha-mannosidase II): involved in, IMP PMID:18408158
- GSK1 (GSK3/SHAGGY-like protein kinase 1): acts upstream of or within, IMP PMID:11532176
- HAL3A (HAL3-like protein A): acts upstream of or within, IEP PMID:10652125; IMP PMID:10652125 | involved in, IEA
- HVA22A (HVA22 homologue A): acts upstream of or within, IEP PMID:12081371
- HVA22B (HVA22 homologue B): acts upstream of or within, IEP PMID:12081371
- HVA22C (HVA22 homologue C): acts upstream of or within, IEP PMID:12081371
- HVA22D (HVA22 homologue D): acts upstream of or within, IEP PMID:12081371
- HVA22E (HVA22 homologue E): acts upstream of or within, IEP PMID:12081371
- LSM1A (Small nuclear ribonucleoprotein family protein): acts upstream of or within, IMP PMID:26764377 | involved in, IEA
- LSM1B (Small nuclear ribonucleoprotein family protein): acts upstream of or within, IMP PMID:26764377 | involved in, IEA
- LTI78 (low-temperature-responsive protein 78 (LTI78) / desiccation-responsive protein 29A (RD29A)): acts upstream of or within, IEP PMID:8148648
- LTL1 (Li-tolerant lipase 1): involved in, IMP PMID:16930315
- NAC042 (NAC domain containing protein 42): acts upstream of or within, IMP PMID:22345491
- NCED3 (nine-cis-epoxycarotenoid dioxygenase 3): acts upstream of or within, IMP PMID:15466233
- NIG1 (calcium-binding transcription factor NIG1): acts upstream of or within, IMP PMID:16962584
- NKS1 (ubiquitin-associated protein (DUF1068)): acts upstream of or within, IMP PMID:21227472
- P5CS1 (delta1-pyrroline-5-carboxylate synthase 1): acts upstream of or within, IMP PMID:17971042; IEP PMID:7773306 | involved in, IEA
- P5CS2 (delta 1-pyrroline-5-carboxylate synthase 2): acts upstream of or within, IEP PMID:9351242 | involved in, IEA
- PTR3 (peptide transporter 3): acts upstream of or within, IMP PMID:15889294
- RABA1b (RAB GTPase homolog A1B): acts upstream of or within, IMP PMID:22974509
- RCI2A (Low temperature and salt responsive protein family): acts upstream of or within, TAS PMID:9342870
- RCI3 (Peroxidase superfamily protein): acts upstream of or within, IMP PMID:12366797
- RHL41 (C2H2-type zinc finger family protein): acts upstream of or within, IEP PMID:16183833; IMP PMID:16183833
- RSR4 (Aldolase-type TIM barrel family protein): acts upstream of or within, IMP PMID:16236150
- S1P (SITE-1 protease): acts upstream of or within, IMP PMID:17662035
- SIP3 (SOS3-interacting protein 3): acts upstream of or within, IDA PMID:19187042
- SK 11 (shaggy-related kinase 11): acts upstream of or within, IMP PMID:22885737
- SLT1 (HSP20-like chaperones superfamily protein): acts upstream of or within, IMP PMID:11352467
- SOS4 (pfkB-like carbohydrate kinase family protein): acts upstream of or within, IMP PMID:11910005
- TIL (temperature-induced lipocalin): acts upstream of or within, IMP PMID:20959419 | involved in, IMP PMID:24028869
- ZF1 (zinc-finger protein 1): acts upstream of or within, IEP PMID:10806347
- ZF2 (zinc-finger protein 2): acts upstream of or within, IEP PMID:10806347
- ZF3 (zinc-finger protein 3): acts upstream of or within, IEP PMID:10806347

Genes annotated directly: involved in, IBA (10):
- CBL9 (calcineurin B-like protein 9)
- CBL5 (calcineurin B-like protein 5)
- SOS3 (Calcium-binding EF-hand family protein)
- CBL6 (calcineurin B-like protein 6)
- CBL3 (calcineurin B-like 3)
- CBL1 (calcineurin B-like protein 1)
- CBL8 (calcineurin B-like protein 8)
- CBL2 (calcineurin B-like protein 2)
- CBL7 (calcineurin B-like protein 7)
- AT3G56770 (basic helix-loop-helix (bHLH) DNA-binding superfamily protein)

Further genes annotated to more specific terms (2):
AT4G20310 UGT74E2
